# umbilical vein

Organism: Sus scrofa
Source: TISSUES (Jensen lab), knowledge channel; confidence from 1 to 5
Aspect: BrendaTissueOBO

A vein that passes through the umbilical cord to the fetus and returns the oxygenated and nutrient blood from the placenta to the fetus.

Genes annotated directly (1):
- ENTPD1 (ectonucleoside triphosphate diphosphohydrolase 1): confidence 4, UniProtKB-RC

Identifier: BTO:0001509
Parent terms: part of umbilical cord
